Organism: Canis lupus familiaris
Source: Gene Ontology annotations
Aspect: cellular component
Evidence codes: IBA biological aspect of ancestor; IEA electronic annotation; ISS sequence or structural similarity

Genes annotated directly (7):
- REV1 (REV1 DNA directed polymerase): is active in, IBA
- DDB1 (damage specific DNA binding protein 1): is active in, IBA
- ZBTB7A (zinc finger and BTB domain containing 7A): colocalizes with, IEA
- PNKP (polynucleotide kinase 3'-phosphatase): is active in, IEA | located in, IEA
- RAD52 (RAD52 homolog, DNA repair protein): is active in, IBA
- RAD51 (RAD51 recombinase): is active in, ISS; IEA | located in, IEA
- RFWD3 (ring finger and WD repeat domain 3): colocalizes with, IEA

Genes annotated directly: located in, IEA (28):
VCP, WRAP53, INTS3, NABP2, INIP, SIRT7, H2AX, ATF2, HELB, SMC6, RAD50, RPA2, RNF138, XRCC4, PHF1, SMARCAL1, LMNA, SAMHD1, HELLS, HUS1, ESCO2, PARP1, SMARCAD1, NABP1, RAD18,
RIF1, SMCHD1, LOC119877459

Genes annotated directly: is active in, IBA | located in, IEA (18):
A0A8I3NBB6, APLF, CGAS, CNTD1, MRE11, PARP3, PAXX, POLH, RNF168, RNF169, RPA3, SHLD1, SHLD2, SLF1, SLF2, TP53BP1, WDR70, ZGRF1

Genes annotated directly: is active in, IBA; IEA (5):
UIMC1, CYREN, HTATSF1, MDC1, RAD17

Genes annotated directly: is active in, IEA (16):
- ASF1A (anti-silencing function 1A histone chaperone)
- ATM (ATM serine/threonine kinase)
- BRD9 (bromodomain containing 9)
- CHD1L (chromodomain helicase DNA binding protein 1 like)
- DMC1 (DNA meiotic recombinase 1)
- DYNLL1 (dynein light chain LC8-type 1)
- MBTD1 (mbt domain containing 1)
- PELI1 (pellino E3 ubiquitin protein ligase 1)
- POLL (DNA polymerase lambda)
- POLQ (DNA polymerase theta)
- RAD54B (RAD54 homolog B)
- RAD54L (RAD54 like)
- RBBP8 (RB binding protein 8, endonuclease)
- SIRT6 (sirtuin 6)
- TONSL (tonsoku like, DNA repair protein)
- TOPBP1 (DNA topoisomerase II binding protein 1)

GO term: site of double-strand break
A region of a chromosome at which a DNA double-strand break has occurred. DNA damage signaling and repair proteins accumulate at the lesion to respond to the damage and repair the DNA to form a continuous DNA helix.
Identifier: GO:0035861
Synonyms: site of DSB
Parent terms: is a site of DNA damage
